# miR-500-3p/501-3p

Organism: Mus musculus
Source: TargetScan Mouse
Method: predicted from conserved seed matches in 3' UTRs; 8mer sites are usually the strongest, then 7mer-m8 and 7mer-A1

Predicted targets whose best site is 7mer-1a (47):
4833439L19Rik Acvr1 Agfg1 Amer2 Ankrd13c Ankrd28 Arhgap21 Arih1 Bri3bp Cald1 Cbfa2t2 Cfap44 Chmp4b Cramp1 Crk Csnk1a1 Cyp7b1 Ddi2 Dpp10 Ebag9 Fgf16 Fnip2 Gabpa Galnt13 Kcnb2
Lysmd3 Mllt6 Nus1 Prpf3 Rap1a Raver2 Rsc1a1 Sim1 Slitrk3 Stk24 Syne2 Tet1 Tgfbr3 Tmc6 Tmem242 Tmem248 Trmt13 Ttc19 Uchl5 Wdr82 Xpo1 Ythdf2

Predicted targets whose best site is 7mer-m8 (124):
- Parm1 (prostate androgen-regulated mucin-like protein 1)
- Scn3a (sodium channel, voltage-gated, type III, alpha)
- Hnrnpdl (heterogeneous nuclear ribonucleoprotein D-like)
- Gnaq (guanine nucleotide binding protein, alpha q polypeptide)
- Gria1 (glutamate receptor, ionotropic, AMPA1 (alpha 1))
- Gli2 (GLI-Kruppel family member GLI2)
- Meis1 (Meis homeobox 1)
- Psd3 (pleckstrin and Sec7 domain containing 3)
- Sbno1 (strawberry notch 1)
- Runx1t1 (RUNX1 translocation partner 1)
- Cit (citron)
- Tenm2 (teneurin transmembrane protein 2)
- Cacna1e (calcium channel, voltage-dependent, R type, alpha 1E subunit)
- Kcna1 (potassium voltage-gated channel, shaker-related subfamily, member 1)
- Cnot9 (CCR4-NOT transcription complex, subunit 9)
- Eif4e2 (eukaryotic translation initiation factor 4E member 2)
- Prpf4b (pre-mRNA processing factor 4B)
- Rnf215 (ring finger protein 215)
- Dlgap2 (DLG associated protein 2)
- Nos1 (nitric oxide synthase 1, neuronal)
- Hoxd10 (homeobox D10)
- Ppp2r5e (protein phosphatase 2, regulatory subunit B', epsilon)
- Zc3h12c (zinc finger CCCH type containing 12C)
- Fbn2 (fibrillin 2)
- Mstn (myostatin)
- Rimkla (ribosomal modification protein rimK-like family member A)
- Rph3a (rabphilin 3A)
- Fam131b (family with sequence similarity 131, member B)
- Klf12 (Kruppel-like transcription factor 12)
- Ube2e2 (ubiquitin-conjugating enzyme E2E 2)
- F13a1 (coagulation factor XIII, A1 subunit)
- Hdhd2 (haloacid dehalogenase-like hydrolase domain containing 2)
- Ahcyl1 (S-adenosylhomocysteine hydrolase-like 1)
- Rad21 (RAD21 cohesin complex component)
- Abi3 (ABI family member 3)
- Klf4 (Kruppel-like transcription factor 4 (gut))
- Hycc2 (hyccin PI4KA lipid kinase complex subunit 2)
- Rad9b (RAD9 checkpoint clamp component B)
- 1110002L01Rik (RIKEN cDNA 1110002L01 gene)
- Atl1 (atlastin GTPase 1)
- Onecut1 (one cut domain, family member 1)
- Rcc2 (regulator of chromosome condensation 2)
- Actn1 (actinin, alpha 1)
- Spred3 (sprouty-related EVH1 domain containing 3)
- Tlcd1 (TLC domain containing 1)
- Igsf1 (immunoglobulin superfamily, member 1)
- Kdm4a (lysine (K)-specific demethylase 4A)
- Pls3 (plastin 3 (T-isoform))
- Pafah1b1 (platelet-activating factor acetylhydrolase, isoform 1b, subunit 1)
- Ptbp2 (polypyrimidine tract binding protein 2)
- Tmem65 (transmembrane protein 65)
- Zbtb20 (zinc finger and BTB domain containing 20)
- Bicd1 (BICD cargo adaptor 1)
- Cpeb2 (cytoplasmic polyadenylation element binding protein 2)
- 9330159F19Rik (RIKEN cDNA 9330159F19 gene)
- Tmem151b (transmembrane protein 151B)
- Rnf38 (ring finger protein 38)
- Cipc (CLOCK interacting protein, circadian)
- Zfp282 (zinc finger protein 282)
- Psmd11 (proteasome (prosome, macropain) 26S subunit, non-ATPase, 11)
- Scn2a (sodium channel, voltage-gated, type II, alpha)
- Macrod2 (mono-ADP ribosylhydrolase 2)
- Sec63 (SEC63 homolog, protein translocation regulator)
- Mef2a (myocyte enhancer factor 2A)
- Pcdh9 (protocadherin 9)
- Ahr (aryl-hydrocarbon receptor)
- Pld3 (phospholipase D family member 3)
- Eif4e (eukaryotic translation initiation factor 4E)
- Adam23 (a disintegrin and metallopeptidase domain 23)
- Slc8a2 (solute carrier family 8 (sodium/calcium exchanger), member 2)
- Elavl2 (ELAV like RNA binding protein 2)
- Peg10 (paternally expressed 10)
- Dcc (DCC netrin 1 receptor)
- Scn2b (sodium channel, voltage-gated, type II, beta)
- Shprh (SNF2 histone linker PHD RING helicase)
- Strn (striatin, calmodulin binding protein)
- Kbtbd2 (kelch repeat and BTB (POZ) domain containing 2)
- Stim2 (stromal interaction molecule 2)
- Emc4 (ER membrane protein complex subunit 4)
- Pdzd2 (PDZ domain containing 2)
- Snx30 (sorting nexin family member 30)
- Mxd4 (Max dimerization protein 4)
- Cdh5 (cadherin 5)
- Srsf3 (serine and arginine-rich splicing factor 3)
- B4galnt3 (beta-1,4-N-acetyl-galactosaminyl transferase 3)
- Dgkk (diacylglycerol kinase kappa)
- Kras (Kras proto-oncogene, GTPase)
- Kcnc3 (potassium voltage gated channel, Shaw-related subfamily, member 3)
- Otud4 (OTU domain containing 4)
- Kcnh5 (potassium voltage-gated channel, subfamily H (eag-related), member 5)
- Calcoco1 (calcium binding and coiled coil domain 1)
- Rpl15 (ribosomal protein L15)
- Dcun1d5 (defective in cullin neddylation 1 domain containing 5)
- Trhde (TRH-degrading enzyme)
- Ccdc50 (coiled-coil domain containing 50)
- Anp32e (acidic nuclear phosphoprotein 32 family member E)
- Onecut2 (one cut domain, family member 2)
- Timm8a1 (translocase of inner mitochondrial membrane 8A1)
- Arid5b (AT-rich interaction domain 5B)
- Ppp2r2c (protein phosphatase 2, regulatory subunit B, gamma)
- Ctnnd1 (catenin delta 1)
- Lcor (ligand dependent nuclear receptor corepressor)
- Vps53 (VPS53 GARP complex subunit)
- Gan (giant axonal neuropathy)
- Col10a1 (collagen, type X, alpha 1)
- Sox4 (SRY (sex determining region Y)-box 4)
- Ncoa4 (nuclear receptor coactivator 4)
- Tmem198 (transmembrane protein 198)
- Pggt1b (protein geranylgeranyltransferase type I, beta subunit)
- Smim13 (small integral membrane protein 13)
- Jade1 (jade family PHD finger 1)
- Csde1 (cold shock domain containing E1, RNA binding)
- Ppp3cc (protein phosphatase 3, catalytic subunit, gamma isoform)
- Eefsec (eukaryotic elongation factor, selenocysteine-tRNA-specific)
- Zranb2 (zinc finger, RAN-binding domain containing 2)
- Gm9966 (predicted gene 9966)
- Adcy2 (adenylate cyclase 2)
- Gm28635
- Ppp3ca (protein phosphatase 3, catalytic subunit, alpha isoform)
- Eml6 (echinoderm microtubule associated protein like 6)
- Mgat3 (mannoside acetylglucosaminyltransferase 3)
- Rab30 (RAB30, member RAS oncogene family)
- Luzp1 (leucine zipper protein 1)
- Nrbf2 (nuclear receptor binding factor 2)

Predicted targets whose best site is 8mer (56):
1110002E22Rik Adamts3 Apcdd1 Arpp21 Bcl7a Bpnt2 Cbll1 Cdk6 Cux1 Dapk1 Dhx40 Emc6 Esrp2 Esrrg Evx2 Fzd4 Guf1 Gzf1 Itga4 Kctd9 Kdm7a Kpna4 Larp4b Lin7c Mgat5
Mkrn3 Mplkip Mycn Myo1d Ndp Osbpl8 Pi15 Plekha2 Ptprf Pura Rai14 Rbms1 Rgs8 Samd12 Sema3c Sepsecs Sfmbt2 Slc25a26 Slc32a1 St8sia2 Tent2 Tet3 Tfdp2 Tmem170b Tshz3
Tulp4 Ube2h Zbtb43 Zfhx4 Zmym2 Zmym4
